# regulation of peroxisome size

Organism: Homo sapiens
Source: Gene Ontology annotations
Aspect: biological process
Evidence codes: IDA direct assay

Any process that modulates the volume of a peroxisome, a small, membrane-bounded organelle that uses dioxygen (O2) to oxidize organic molecules.

Genes annotated directly (3):
- PEX11A (peroxisomal biogenesis factor 11 alpha): involved in, IDA PMID:20826455
- PEX11B (peroxisomal biogenesis factor 11 beta): involved in, IDA PMID:20826455
- PEX11G (peroxisomal biogenesis factor 11 gamma): involved in, IDA PMID:20826455

Identifier: GO:0044375
Parent terms: is a regulation of cellular component size
